Abnormal Behavioral Response To Addictive Substance MP:0009748
Mus musculus, Enrichr library MGI Mammalian Phenotype Level 4 2024

Set type: genes associated with a phenotype
Resource: http://www.informatics.jax.org/

Genes (12):
Sorcs2 Drd3 Wfs1 Pomc Oprd1 Skap2 Oprm1 Penk Nos1 Chrna4 Ppp1r14c Creb1
